Organism: Macaca mulatta
Source: Gene Ontology annotations
Aspect: molecular function
Evidence codes: IBA biological aspect of ancestor; IEA electronic annotation

Genes annotated directly (1):
- SLC6A2 (solute carrier family 6 member 2): enables, IEA; IBA

GO term: norepinephrine:sodium symporter activity
Enables the transfer of a solute or solutes from one side of a membrane to the other according to the reaction: norepinephrine(out) + Na+(out) + Cl-(out) = norepinephrine(in) + Na+(in) + Cl-(in).
Identifier: GO:0005334
Synonyms: levarterenol transporter activity; noradrenaline transporter activity; norepinephrine transmembrane transporter activity; norepinephrine:sodium:chloride symporter activity; sodium/norepinephrine symporter activity
Parent terms: is a monoamine transmembrane transporter activity; is a sodium:chloride symporter activity
